GO term: norepinephrine:sodium symporter activity
Species: Bos taurus
Database: Gene Ontology annotations
Description: Enables the transfer of a solute or solutes from one side of a membrane to the other according to the reaction: norepinephrine(out) + Na+(out) + Cl-(out) = norepinephrine(in) + Na+(in) + Cl-(in).
Identifier: GO:0005334
Synonyms: levarterenol transporter activity; noradrenaline transporter activity; norepinephrine transmembrane transporter activity; norepinephrine:sodium:chloride symporter activity; sodium/norepinephrine symporter activity
Parent terms: is a monoamine transmembrane transporter activity; is a sodium:chloride symporter activity
Aspect: molecular function
Evidence codes: IBA biological aspect of ancestor; IDA direct assay

Genes annotated directly (1):
- SLC6A2 (solute carrier family 6 member 2): enables, IDA PMID:8150077; IBA
